# BNC2 (basonuclin zinc finger protein 2)

Organism: Homo sapiens
Source: ChEA3 tissue library, fibroblast
Content: genes co-expressed with the factor in samples of this tissue

Co-expressed genes (300):
CSNK1A1, DPYSL2, BICC1, TBL1XR1, PPP1CB, FNIP1, PTEN, TLK1, SAR1A, RP11-111F16.2, RBMS3, CAPZA1, C6orf62, TOR1AIP2, SFTPB, RP11-362F19.2, DNAJC3, ARID5B, LSM12, EEF1GP1, CHP1, MIER1, TXLNA, RP11-74M13.4, FOS,
SEC22B, CFAP97D1, TAPBP, RP11-64K7.1, CIROZ, RP11-288E14.2, AXL, THUMPD1, TSPYL1, ERO1A, MARCKS, RUNX1T1, EIF2S3, TRA2A, CTTN, ZDHHC8BP, PDXDC2P, AEBP2, PIP4K2A, RPS16P9, RAP2B, UBE4A, HSP90AA6P, CDC42BPA, SLC25A5P1,
NR1I3, BLOC1S3, LYL1, PCDHGA8, NFIA, EEF1A1P2, EYA3, UFL1, FAM114A1, RP11-9D8.1, DGKB, PSME2P2, GGT6, OTUD6A, ARF6, SPCS2P4, TMPRSS13, VWA5B1, RNF217, FAM171B, SRSF6, ATRX, ARRDC3, MZB1, RP11-615I16.1,
ARHGAP15, DMBT1L1, KAT6B, EGR1, UBR2, EIF4EP2, CD300LG, JAK3, URGCP-MRPS24, PRSS40A, RP11-62E14.2, LCLAT1, MORF4L1, RP11-407P2.1, AC007325.1, AC156455.2, RPL3P5, EEF1A1P25, CEACAM22P, RP11-453N18.1, RP11-234B24.6, PHACTR2, AP002962.1, AC067945.3, RP11-466F5.6,
THRAP3, ANKRD28, PSG10P, RP11-247I13.3, BNIP3L, SIGLEC8, CTB-134H23.3, FMO5, ZNF662, EEF1A1P36, PTPN7, SNTB2, ZFX, CACUL1, SAMD8, PMCHL1, RP11-778D9.4, MDS2, LDHAL6CP, GPR22, WBP2NL, RPL5P8, TAS2R4, STRN3, RP5-1000K24.2,
RSPH10B, AC018738.2, NUDT19, PDS5B, FUT6, PCMTD2, RP11-229M1.2, IFITM2, RPL3P9, RSPH10B2, NLRP12, DOCK5, SLC22A11, TBC1D24, CLEC7A, SLC41A2, ABCA13, DHRS9, TOB1, CAMK2D, SLC30A4, NDUFV2P1, NYAP2, STAT2, MOB1A,
SLC39A9, SDR42E1, LEAP2, DCUN1D4, TMEM41B, RWDD2B, RP11-307A17.2, TMEM239, ATP6V0D2, PRORY, MEIS1, RGS13, TCF23, RP5-1057J7.1, NOS2P3, IARS2P1, ZNF665, SNX5P1, FOXL2NB, TASL, EEF1A1P8, OR4A14P, MAPK1IP1L, PDE6A, HERPUD1,
FKBP1C, HMGN2P36, C2CD4A, SEC14L4, IYD, NACA3P, TMEM33, WDR93, NAMPTP1, CRTAM, FTL, AC006386.1, AC012005.1, CCL22, RAB21, SGSM1, RP11-330L19.2, EYS, GLTP, TNFSF14, SLC22A25, STK32A, RP11-611O2.3, RP1-179N16.3, RPSAP53,
TRIM58, SLC47A2, COL28A1, IQCF3, RP11-85G20.2, ZNF286A, CFAP107, TMC8, CFAP221, KCNC2, LILRB1, CYP2B7P, FABP2, LY9, IKZF3, CAGE1, RNF223, TCERG1L, SERPINA10, ATP1B4, YWHAQP5, AC079834.1, LINC02898, MKRN9P, MTPAP,
RP11-484L7.2, FAM47E, ZNF518B, PCNP, SLIRP-OT1, FTLP2, ANKLE1, RPS3P7, TRAPPC2, NUDT3, RAP2C, WNT9B, DNAAF1, IL12B, PRXL2C, NBPF17P, PRRG4, PPP2R5C, SRGAP2C, MIDEAS, LILRA2, RP11-583F2.1, AK9, ZC3H11B, PTBP2,
ACER1, AP000350.6, RARS2, HSPB3, FCRL2, SEC31A, PAFAH1B2, HTRA4, LILRB5, ZFP36L2, RPL21P127, ZNF2, SLC39A11, SPATA6L, RPL7P8, RP11-371A22.1, RAB33B, C4BPB, EEF1A1P34, PXK, INO80D, GAPDHP2, AGXT, LILRA6, GP2,
COLGALT1, GLRA3, IAH1, ATP1A4, TMEM105, CTD-2547L16.3, N4BP2L2, RERG, XRRA1, HTN1, FUT8, SLC14A2, CLEC4C, RP11-78H18.2, FBXL20, PLA2G2D, RP11-153M7.3, GPR12, TRAPPC3L, RP11-809N15.3, TRPV3, TRPS1, RUNX2, TERB1, TMEM209
